Transcription factor: MYSM1 (Myb like, SWIRM and MPN domains 1)
Species: Homo sapiens
Database: ChEA3, Enrichr query co-occurrence library
Content: the 300 genes that most often appear with the factor in gene lists submitted for enrichment analysis

Co-occurring genes (299):
NCOA3, ZNF292, NKTR, DMTF1, JMJD1C, NFAT5, PNISR, COLEC11, ATRX, CHD6, PHIP, LCOR, BCLAF1, CHD9, RICTOR, ANKRD12, SMG1, PDPK1, INSL6, HOOK1, TAOK1, CCNT2, PTPN18, TTC14, BAZ2B,
LUC7L3, VPS13A, PTBP2, XRN1, BRWD1, EEA1, NIPBL, EGR1, OGT, DST, ATM, AKAP9, PRP4K, SRSF11, CHD1, ARID4B, SREK1, MCM2, TRIM33, RB1CC1, HOOK3, PPP1R12A, RBM39, PIK3C2A, ZFC3H1,
HNRNPU, KMT2C, MGAM, VPS13C, WSB1, MDM4, BIRC6, MTF2, TIA1, BTAF1, PRRC2C, PXDN, ASH1L, RANBP2, RBM25, CREBRF, GOLGA4, TET2, REV3L, SMCHD1, LPP, GCC2, KLHL24, PHC3, CHD2,
DDR2, BHLHE40, OGA, PKN2, SLC4A7, CLK4, ARID4A, ROCK2, FNBP4, AFF4, ERBIN, MAP3K2, MYCBP2, PHF3, HOOK2, NBEAL1, JUN, CCDC88A, TRAF3, ARHGAP5, UTRN, DMXL1, INO80D, UBN2, BPTF,
RAPGEF6, ATAD2B, CLOCK, ZMYM2, PHF20L1, PNN, PIKFYVE, NUFIP2, CEP350, FNIP1, BOD1L1, APC, PAXBP1, ZRANB2, SCAF11, CREB1, MBNL1, SLTM, SLC25A36, LYST, USP34, KTN1, MALAT1, TUT4, RC3H2,
HHAT, TPR, MDN1, NLRP6, ARRDC3, MATR3, SLC38A2, SKIL, SNX13, RBM26, MACF1, MIER1, MBD1, SENP7, FUBP1, TRPM7, CCAR1, TNRC6B, BBX, FEM1C, OSBPL8, ZZZ3, KMT2E, CPEB4, KMT2A,
PKN1, PRPF39, CTDSP2, LRIG1, SRSF10, FCHO2, LNPEP, KIF5B, ARID5B, CASP8AP2, CD2AP, ROCK1, RBBP6, NR3C1, PCMTD1, RFX7, SF3B1, MED13, UBR3, THOC2, INSL3, USP53, KLF6, WNK1, FAR1,
SENP6, ZBTB20, HYCC2, ZBTB41, POLR1G, ZDHHC17, PRPF38B, GOLGB1, SLF2, PIK3R1, ZFYVE16, NCOA2, PCF11, SPAG9, ARHGAP12, OTUD4, AURKB, NR1D2, CREBBP, POLR1B, MAN1A2, ETNK1, MBTD1, ASXL2, MED13L,
MBNL2, N4BP2L2, ZNF638, SHPRH, MKLN1, ITSN2, QSER1, USP24, TNRC6A, AKAP11, EP300, FAM13B, POU2F1, RSF1, TCF7L2, IL6ST, CEP170, SMC5, ATP2B1, PBRM1, RASA1, KIF1B, SBNO1, FNDC3A, SP3,
FRYL, MYO9A, MINDY2, RORA, JMY, VPS13B, BMPR2, PGAP1, RNPC3, ASCC3, TRIP11, ZNF148, DENND1B, ITPR1, RASA2, IREB2, STAG2, FAM135A, NFIB, ARGLU1, MYO5A, NCOR1, HELZ, FOS, ZDHHC20,
DDX17, LARP4, FZD9, EIF6, UPF2, PDS5A, EPRS1, TARDBP, EDEM3, CISD2, NPAT, DMXL2, USP9X, DDX3X, AHNAK, U2SURP, FOXN2, FLNB, ARL5B, SETX, ZEB2, TXNIP, ZDHHC21, SYNCRIP, MAN2A1,
CCDC186, PITRM1, HNRNPH1, MIB1, RBM6, RO60, CDC42BPA, SLC39A10, TMF1, RBM5, GNPDA1, ZBTB44, PTP4A3, PRKCSH, KDM3A, SETD2, NF1, TOP2B, CHD7, BRAF, MIER3, TASOR2, XPO1, ARHGAP21
